Gene list: Lactic acidosis congenital infantile
Species: Homo sapiens
Database: Enrichr library Rare Diseases AutoRIF ARCHS4 Predictions
Set type: genes associated with a disease
Resource: https://amp.pharm.mssm.edu/geneshot/

Genes (200):
ANAPC11 APRT ATP5F1C ATP5IF1 ATP5MC1 ATP5MF ATP5MG ATP5MJ ATP5MK ATP5PB ATP5PF ATP5PO BCCIP BOLA2 BOLA2B C11orf98 C19orf53 CENPW CHCHD1 CIAO2A CISD1 COA3 COA4 COA6 COA8
COPS6 COPS9 COX14 COX16 COX17 COX4I1 COX5A COX5B COX6A1 COX6B1 COX7A2 COX7B COXFA4 CYCS DAD1 DGUOK DNAJC19 DPY30 DTYMK EEF1E1 EIF3K ELOB ELOC EMC4 EMC6
EXOSC7 EXOSC8 FKBP3 FMC1 GMNN GTF2A2 GTF3C6 HDDC2 HIKESHI HINT1 HYPK IFT25 KGD4 KRTCAP2 LSM2 LSM3 LSM5 LSM6 LSM7 METTL5 MICOS10 MIF MIX23 MRPL13 MRPL14
MRPL15 MRPL20 MRPL21 MRPL22 MRPL27 MRPL34 MRPL36 MRPL40 MRPL47 MRPL48 MRPL51 MRPL52 MRPL57 MRPL58 MRPS15 MRPS17 MRPS18C MRPS23 MRPS24 MRPS28 MRPS33 MRPS7 MTHFS NDUFA1 NDUFA12
NDUFA2 NDUFA6 NDUFA7 NDUFA8 NDUFA9 NDUFAB1 NDUFAF2 NDUFAF4 NDUFB11 NDUFB2 NDUFB3 NDUFB4 NDUFB6 NDUFB8 NDUFB9 NDUFC1 NDUFC2 NDUFC2-KCTD14 NDUFS5 NDUFS6 NDUFS8 NDUFV2 NHP2 NME1 NOP10
NOP16 PAM16 PARK7 PDCD5 PET100 PIN4 POLR2F POLR2I POLR3K POMP POP7 PRDX3 PSMA2 PSMA3 PSMA4 PSMA6 PSMB1 PSMB2 PSMB6 PSMB7 RAN RBX1 ROMO1 RP11-345J4.5 RPL26L1
RPL36AL RWDD1 SCNM1 SDHB SDHD SEC61B SELENOH SEM1 SF3B5 SKP1 SLC25A5 SLIRP SNRNP25 SNRPA1 SNRPC SNRPD1 SNRPD2 SNRPD3 SNRPF SNRPG SNU13 SOD1 SPCS1 SRP14 SS18L2
SSBP1 TIMM10 TIMM13 TIMM21 TIMM23 TIMM8A TIMM8B TMA7 TMEM14B TMEM258 TOMM22 TOMM5 TOMM6 TRMT112 TSLIG1 TXNDC17 UBE2L3 UQCC2 UQCC3 UQCC5 UQCR10 UQCR11 UQCRH UQCRQ UTP11
